Organism: Homo sapiens
Source: Human Phenotype Ontology gene annotations

Genes with this phenotype in their diseases (1):
- TBX5 (T-box transcription factor 5): Holt-Oram syndrome (OMIM:142900, 5/5)

Phenotype: 1-2 finger cutaneous syndactyly
A soft tissue continuity in the anteroposterior axis between the thumb to the index finger that extends distally to at least the level of the proximal interphalangeal joints.
Identifier: HP:0010704
Synonyms: Webbed 1st-2nd finger; Webbed thumb and index finger
Parent terms: is a Cutaneous finger syndactyly
